Organism: Homo sapiens
Source: miEAA, miRTarBase mature

microRNAs (33):
hsa-let-7a-5p, hsa-miR-1-3p, hsa-miR-125b-5p, hsa-miR-1272, hsa-miR-129-5p, hsa-miR-153-5p, hsa-miR-187-5p, hsa-miR-2355-3p, hsa-miR-31-5p, hsa-miR-3127-3p, hsa-miR-3617-3p, hsa-miR-3667-3p, hsa-miR-3667-5p, hsa-miR-3679-3p, hsa-miR-3682-3p, hsa-miR-4502, hsa-miR-4645-5p, hsa-miR-4646-3p, hsa-miR-4673, hsa-miR-501-5p, hsa-miR-5092, hsa-miR-548ao-3p, hsa-miR-5591-3p, hsa-miR-5690, hsa-miR-615-3p,
hsa-miR-6509-5p, hsa-miR-660-5p, hsa-miR-6734-3p, hsa-miR-6756-3p, hsa-miR-676-3p, hsa-miR-6826-3p, hsa-miR-6868-3p, hsa-miR-8069

microRNA set: UBA6
